Organism: Drosophila melanogaster
Source: TransmiR v3, ChIP-seq

Level 1: binding at a predicted promoter (63):
dme-mir-10, dme-mir-1000, dme-mir-1001, dme-mir-1006, dme-mir-1012, dme-mir-1013, dme-mir-1015, dme-mir-10404, dme-mir-12, dme-mir-184, dme-mir-190, dme-mir-2279, dme-mir-2283, dme-mir-2489, dme-mir-2491, dme-mir-2493, dme-mir-2500, dme-mir-276a, dme-mir-277, dme-mir-279, dme-mir-283, dme-mir-303, dme-mir-304, dme-mir-306, dme-mir-315,
dme-mir-317, dme-mir-33, dme-mir-34, dme-mir-3645, dme-mir-375, dme-mir-4914, dme-mir-4915, dme-mir-4948, dme-mir-4949, dme-mir-4951, dme-mir-4956, dme-mir-4957, dme-mir-4960, dme-mir-4962, dme-mir-4964, dme-mir-4967, dme-mir-4968, dme-mir-4972, dme-mir-4977, dme-mir-4978, dme-mir-4981, dme-mir-4984, dme-mir-79, dme-mir-92a, dme-mir-92b,
dme-mir-9370, dme-mir-9374, dme-mir-9377, dme-mir-9380, dme-mir-9384, dme-mir-9388, dme-mir-965, dme-mir-967, dme-mir-982, dme-mir-986, dme-mir-996, dme-mir-9b, dme-mir-9c

Transcription factor: Ada2b (transcriptional Adaptor 2b)
